# TG(20:0/20:5(5Z,8Z,11Z,14Z,17Z)/18:3(9Z,12Z,15Z))

Organism: Homo sapiens
Source: Harmonizome dataset HMDB Metabolites of Enzymes
Set type: metabolite
Association: protein-metabolite associations by manual literature curation
Measurement: association by literature curation

Genes (34):
APOA1, APOA4, APOA5, APOB, APOC3, APOE, CD36, CEL, CES1, CETP, CPT1A, CPT1B, CPT2, DGAT1, DGAT2, LIPA, LIPC, LIPE, LIPF, LIPG, LPL, MGLL, MOGAT1, MOGAT2, MOGAT3,
MTTP, P4HB, PLB1, PNLIP, PNLIPRP1, PNLIPRP2, PNPLA3, PNPLA4, SLC27A1

Link: http://www.hmdb.ca/metabolites/HMDB46172
